# negative regulation of cell proliferation in midbrain

Organism: Bos taurus
Source: Gene Ontology annotations
Aspect: biological process
Evidence codes: IEA electronic annotation

Any process that stops, prevents or reduces the frequency, rate or extent of cell proliferation in midbrain.

Genes annotated directly (1):
- WNT5A (Wnt family member 5A): involved in, IEA

Identifier: GO:1904934
Synonyms: down regulation of cell proliferation in mesencephalon; down regulation of cell proliferation in midbrain; down-regulation of cell proliferation in mesencephalon; down-regulation of cell proliferation in midbrain; downregulation of cell proliferation in mesencephalon; downregulation of cell proliferation in midbrain
Parent terms: is a regulation of cell proliferation in midbrain; is a negative regulation of neural precursor cell proliferation
Regulates: negatively regulates cell proliferation in midbrain
